Organism: Canis lupus familiaris
Source: miRDB v6.0
Method: targets predicted by MirTarget, scored from 50 to 100; a score above 80 is most likely real

Predicted targets, score 80 to 90 (50):
FKBP1A, TCF12, RALA, EZR, NEFL, ABCB10, IL17RD, LOC100685165, RGS1, MEF2C, TRAM1, CHD2, KDM2B, EPHA7, KCND2, DUSP10, GPAM, BACH2, EMR4, POGLUT3, PPP2CB, FLRT3, NUDT4, MRPS25, MFAP3,
GJD2, GCA, ROBO2, SPRY2, DCLRE1B, USF3, NPC2, ARPP19, PPP2R2A, CEP97, FOXN2, RBMS1, SPRY3, TNFSF11, RBM8A, MRC2, DORIP1, CDH9, H2AZ2, DAAM1, OSBPL8, PHF6, GNG5, AMD1, REV1

Predicted targets, score 90 to 100 (23):
ABHD13 ABRAXAS2 ANKMY2 ATP2B4 FRMD6 GNA13 KCNK10 KCNK2 LOC102154740 PLEKHA5 PPP2R5C PSEN2 PTPN4 RABGAP1L RCN2 REXO5 SACS SLAIN1 SREK1IP1 SRSF2 TMEM184C TMPO TSGA10

Transcript models since retired from RefSeq, score 80 or more (92):
XM_014121426, XM_005642050, XM_014117476, XM_005631906, XM_014116395, XM_845605, XM_845560, XM_014111651, XM_014118252, XM_014106260, XM_014110257, XM_003639531, XM_014108409, XM_014109735, XM_014109432, XM_014110765, XM_014110584, XM_005640234, XM_005637087, XM_005623821, XM_005623742, XM_003432014, XM_005632346, XM_005623820, XM_014118596,
XM_005629173, XM_014109028, XM_005634003, XM_014116128, XM_005623725, XM_014108411, XM_014114899, XM_014109733, XM_541226, XM_014109736, XM_005637726, XM_014118155, XM_005623396, XM_014116127, XM_014109166, XM_014117718, XM_005618124, XM_005638758, XM_005616949, XM_005638449, XM_014115104, XM_014110079, XM_005638451, XM_014120756, XM_014108413,
XM_005640238, XM_005617469, XM_005636196, XM_014107392, XM_005637724, XM_005629169, XM_014117480, XM_005636193, XM_003433916, XM_014119573, XM_005629168, XM_005626020, XM_014112432, XM_014114431, XM_014115176, XM_014113492, XM_014108408, XM_014107988, XM_014121532, XM_014108412, XM_014118154, XM_005621897, XM_014109734, XM_005636190, XM_003638770,
XM_541002, XM_014109430, XM_014108410, XM_014115103, XM_005623727, XM_005640253, XM_547336, XM_014119576, XM_544974, XM_014116129, XM_005638450, XM_014110850, XM_005640239, XM_005623728, XM_014106491, XM_014111652, XM_014119572

microRNA: cfa-miR-183
